Spinal_nerve
Homo sapiens, Enrichr library Jensen TISSUES

Set type: genes or proteins expressed in a tissue or cell type
Resource: http://tissues.jensenlab.org/

Genes (15):
ATF3, BDNF, FBXL2, FSCN1, GDNF, GFAP, HTRA1, NGF, SCN10A, SCN11A, SCN3A, SCN9A, SHPK, SLC1A2, TRPV1
